# Hypothalamus

Organism: Mus musculus (genes given as human orthologs)
Source: Harmonizome dataset Allen Brain Atlas Adult Mouse Brain Tissue Gene Expression Profiles
Set type: tissue
Association: gene-tissue associations by differential expression of gene across tissues
Measurement: gene expression by in situ hybridization

The ventral part of the diencephalon that forms the floor and part of the lateral wall of the third ventricle. Anatomically, it includes the preoptic area, optic tract, optic chiasm, mammillary bodies, tuber cinereum, infundibulum, and neurohypophysis, but for physiological purposes the neurohypophysis is considered a distinct structure. The hypothalamus may be divided into five regions or areas (area hypothalamica rostralis, area hypothalamica dorsalis, area hypothalamica intermedia, area hypothalamica lateralis and area hypothalamica posterior) or into three longitudinal zones (periventricular zone, medial zone, and lateral zone). The hypothalamic nuclei constitute that part of the corticodiencephalic mechanism that activates, controls and integrates the peripheral autonomic mechanisms, endocrine activity, and many somatic functions, e.g., a general regulation of water balance, body temperature, sleep, and food intake, and the development of secondary sex characteristics. The hypothalamus secretes vasopressin and oxytocin, which are stored in the pituitary, as well as many releasing factors (hypophysiotropic hormones), by means of which it exerts control over functions of the adenohypophysis. (BRENDA Tissue and Enzyme Source Ontology, BTO_0000614)

High expression (29):
AGRP, HCRT, ADAMTS1, PMCH, TIPRL, GHRHR, NR5A1, KRT8, ADGRG1, CRABP1, FEZF1, FRMPD2, CAMSAP1, GPR35, OXT, CUL7, MRGPRX2, ESYT3, AVP, ODAD4, ASB4, GALNT5, RPS25, ESR1, AKR1B10,
PCDHB3, TFCP2, NUP155, TP53RK

Low expression (126):
- FCER1A (Fc epsilon receptor Ia)
- GMPPB (GDP-mannose pyrophosphorylase B)
- GNG13 (G protein subunit gamma 13)
- CEL (carboxyl ester lipase)
- ADAM18 (ADAM metallopeptidase domain 18)
- CCDC175 (coiled-coil domain containing 175)
- NMRK2 (nicotinamide riboside kinase 2)
- NRN1L (neuritin 1 like)
- TMBIM4 (transmembrane BAX inhibitor motif containing 4)
- OR4D5 (olfactory receptor family 4 subfamily D member 5)
- IPO11 (importin 11)
- TMEM256 (transmembrane protein 256)
- RMDN3 (regulator of microtubule dynamics 3)
- NDC80 (NDC80 kinetochore complex component)
- RAD51C (RAD51 paralog C)
- EIF2AK1 (eukaryotic translation initiation factor 2 alpha kinase 1)
- CA1 (carbonic anhydrase 1)
- AHDC1 (AT-hook DNA binding motif containing 1)
- NUDT22 (nudix hydrolase 22)
- MED22 (mediator complex subunit 22)
- MKKS (MKKS centrosomal shuttling protein)
- UPK1A (uroplakin 1A)
- PLCXD3 (phosphatidylinositol specific phospholipase C X domain containing 3)
- CIP2A (cellular inhibitor of PP2A)
- KLF8 (KLF transcription factor 8)
- ABO (ABO, alpha 1-3-N-acetylgalactosaminyltransferase and alpha 1-3-galactosyltransferase)
- PGGHG (protein-glucosylgalactosylhydroxylysine glucosidase)
- CD207 (CD207 molecule)
- ELP4 (elongator acetyltransferase complex subunit 4)
- PCDHA13 (protocadherin alpha 13)
- FUT2 (fucosyltransferase 2 (H blood group))
- AMBP (alpha-1-microglobulin/bikunin precursor)
- ABCG8 (ATP binding cassette subfamily G member 8)
- RB1CC1 (RB1 inducible coiled-coil 1)
- RNF20 (ring finger protein 20)
- TRIM8 (tripartite motif containing 8)
- LOC100505767
- SEPHS1 (selenophosphate synthetase 1)
- CHCT1 (CHD1 helical C-terminal domain containing 1)
- FXYD3 (FXYD domain containing ion transport regulator 3)
- NUP133 (nucleoporin 133)
- MED20 (mediator complex subunit 20)
- MAGEB5 (MAGE family member B5)
- SI (sucrase-isomaltase)
- EIF2A (eukaryotic translation initiation factor 2A)
- FOXA3 (forkhead box A3)
- TERF2 (telomeric repeat binding factor 2)
- TBX20 (T-box transcription factor 20)
- C11orf97 (chromosome 11 open reading frame 97)
- RC3H1 (ring finger and CCCH-type domains 1)
- MNAT1 (MNAT1 component of CDK activating kinase)
- GRPEL2 (GrpE like 2, mitochondrial)
- DPP4 (dipeptidyl peptidase 4)
- KRT32 (keratin 32)
- ZNF274 (zinc finger protein 274)
- CACTIN (cactin, spliceosome C complex subunit)
- POLL (DNA polymerase lambda)
- MAPK14 (mitogen-activated protein kinase 14)
- EXPH5 (exophilin 5)
- OTOP2 (otopetrin 2)
- SCRN3 (secernin 3)
- ZNF175 (zinc finger protein 175)
- ANKRD33B (ankyrin repeat domain 33B)
- SGO1 (shugoshin 1)
- AOC3 (amine oxidase copper containing 3)
- BLZF1 (basic leucine zipper nuclear factor 1)
- ORMDL2 (ORMDL sphingolipid biosynthesis regulator 2)
- ZFP2 (ZFP2 zinc finger protein)
- ZNF384 (zinc finger protein 384)
- INIP (INTS3 and NABP interacting protein)
- IL5RA (interleukin 5 receptor subunit alpha)
- KLHDC7A (kelch domain containing 7A)
- CBX6 (chromobox 6)
- NAALADL2 (N-acetylated alpha-linked acidic dipeptidase like 2)
- JAK1 (Janus kinase 1)
- GGPS1 (geranylgeranyl diphosphate synthase 1)
- TMTC3 (transmembrane O-mannosyltransferase targeting cadherins 3)
- HNRNPR (heterogeneous nuclear ribonucleoprotein R)
- ARL14EP (ARF like GTPase 14 effector protein)
- STARD8 (StAR related lipid transfer domain containing 8)
- OTC (ornithine transcarbamylase)
- ZNF367 (zinc finger protein 367)
- ATP2C1 (ATPase secretory pathway Ca2+ transporting 1)
- BUD13 (BUD13 spliceosome associated protein)
- PRADC1 (protease associated domain containing 1)
- LOC100132146
- SLC37A2 (solute carrier family 37 member 2)
- ACTR6 (actin related protein 6)
- PIN1 (peptidylprolyl cis/trans isomerase, NIMA-interacting 1)
- SKP2 (S-phase kinase associated protein 2)
- ZSCAN30 (zinc finger and SCAN domain containing 30)
- MYOM2 (myomesin 2)
- SPICE1 (spindle and centriole associated protein 1)
- ZIC3 (Zic family zinc finger 3)
- ZNF382 (zinc finger protein 382)
- TMEM216 (transmembrane protein 216)
- UBE2E1 (ubiquitin conjugating enzyme E2 E1)
- CRTAM (cytotoxic and regulatory T cell molecule)
- CRACR2A (calcium release activated channel regulator 2A)
- GRAMD2A (GRAM domain containing 2A)
- GLT1D1 (glycosyltransferase 1 domain containing 1)
- RPE65 (retinoid isomerohydrolase RPE65)
- HILPDA (hypoxia inducible lipid droplet associated)
- SYCP3 (synaptonemal complex protein 3)
- RBMX (RNA binding motif protein X-linked)
- KRT76 (keratin 76)
- EGLN3 (egl-9 family hypoxia inducible factor 3)
- COQ6 (coenzyme Q6, monooxygenase)
- FBXO27 (F-box protein 27)
- FBXL14 (F-box and leucine rich repeat protein 14)
- TTC9B (tetratricopeptide repeat domain 9B)
- TATDN3 (TatD DNase domain containing 3)
- GTPBP3 (GTP binding protein 3, mitochondrial)
- SPATC1L (spermatogenesis and centriole associated 1 like)
- CDH17 (cadherin 17)
- LIPF (lipase F, gastric type)
- DNAI7 (dynein axonemal intermediate chain 7)
- HAAO (3-hydroxyanthranilate 3,4-dioxygenase)
- DGKE (diacylglycerol kinase epsilon)
- SELENOI (selenoprotein I)
- HDX (highly divergent homeobox)
- EPHA2 (EPH receptor A2)
- PTK7 (protein tyrosine kinase 7 (inactive))
- NUP210L (nucleoporin 210 like)
- SLC75A1 (solute carrier family 75 member 1)
- LOC100129520
